HBP1 (HMG-box transcription factor 1)
Homo sapiens, DoRothEA

Confidence scale: A (highest, curated) to E (lowest, predicted from motifs or co-expression)

Confidence C, negative mode of regulation (38):
- PHPT1 (phosphohistidine phosphatase 1)
- NIPBL (NIPBL cohesin loading factor)
- ARID1B (AT-rich interaction domain 1B)
- PPM1A (protein phosphatase, Mg2+/Mn2+ dependent 1A)
- LRCH1 (leucine rich repeats and calponin homology domain containing 1)
- ERCC1 (ERCC excision repair 1, endonuclease non-catalytic subunit)
- TOPORS (TOP1 binding arginine/serine rich protein, E3 ubiquitin ligase)
- ARID5B (AT-rich interaction domain 5B)
- RNF38 (ring finger protein 38)
- P3H4 (prolyl 3-hydroxylase family member 4 (inactive))
- HERC3 (HECT and RLD domain containing E3 ubiquitin protein ligase 3)
- HECTD1 (HECT domain E3 ubiquitin protein ligase 1)
- ATAD2 (ATPase family AAA domain containing 2)
- MIF (macrophage migration inhibitory factor)
- GABARAPL2 (GABA type A receptor associated protein like 2)
- RNF13 (ring finger protein 13)
- KLHDC2 (kelch domain containing 2)
- KANK1 (KN motif and ankyrin repeat domains 1)
- MXI1 (MAX interactor 1, dimerization protein)
- CLN6 (CLN6 transmembrane ER protein)
- GTF2I (general transcription factor IIi)
- EHD1 (EH domain containing 1)
- VPS26A (VPS26 retromer complex component A)
- FOXO3 (forkhead box O3)
- AFF1 (ALF transcription elongation factor 1)
- GNA13 (G protein subunit alpha 13)
- NCF1 (neutrophil cytosolic factor 1)
- PPM1D (protein phosphatase, Mg2+/Mn2+ dependent 1D)
- ELF2 (E74 like ETS transcription factor 2)
- JMJD1C (jumonji domain containing 1C)
- SQSTM1 (sequestosome 1)
- SMARCA2 (SWI/SNF related BAF chromatin remodeling complex subunit ATPase 2)
- CITED2 (Cbp/p300 interacting transactivator with ED-rich tail 2)
- SIN3A (SIN3 transcription regulator family member A)
- CDK19 (cyclin dependent kinase 19)
- PJA2 (praja ring finger ubiquitin ligase 2)
- MAP1LC3B (microtubule associated protein 1 light chain 3 beta)
- TLK1 (tousled like kinase 1)

Confidence C, positive mode of regulation (1):
RUNX1
